Organism: Homo sapiens
Source: miEAA, miRWalk GO mature

microRNAs (37):
hsa-let-7a-5p, hsa-let-7b, hsa-let-7b-5p, hsa-miR-103a-3p, hsa-miR-107, hsa-miR-124-3p, hsa-miR-125b-5p, hsa-miR-129-5p, hsa-miR-1303, hsa-miR-137-3p, hsa-miR-155-5p, hsa-miR-16-5p, hsa-miR-185-5p, hsa-miR-191-5p, hsa-miR-193b-3p, hsa-miR-195-5p, hsa-miR-203a-3p, hsa-miR-21-5p, hsa-miR-218-5p, hsa-miR-22-3p, hsa-miR-222-3p, hsa-miR-26a-5p, hsa-miR-26b-5p, hsa-miR-296-3p, hsa-miR-29a-3p,
hsa-miR-29b-3p, hsa-miR-29c-3p, hsa-miR-30a-3p, hsa-miR-34a-5p, hsa-miR-34b-3p, hsa-miR-34b-5p, hsa-miR-424-5p, hsa-miR-449a, hsa-miR-449b-5p, hsa-miR-569, hsa-miR-615-3p, hsa-miR-9-5p

microRNA set: GO0045646 regulation of erythrocyte differentiation
